# Rifampin

Organism: Homo sapiens
Source: Harmonizome dataset HMDB Metabolites of Enzymes
Set type: metabolite
Association: protein-metabolite associations by manual literature curation
Measurement: association by literature curation

Genes (25):
- CYP1A2 (cytochrome P450 family 1 subfamily A member 2)
- CYP2B6 (cytochrome P450 family 2 subfamily B member 6)
- ABCC2 (ATP binding cassette subfamily C member 2)
- NR1I2 (nuclear receptor subfamily 1 group I member 2)
- CYP2C9 (cytochrome P450 family 2 subfamily C member 9)
- SLCO1A2 (solute carrier organic anion transporter family member 1A2)
- CYP3A43 (cytochrome P450 family 3 subfamily A member 43)
- ABCC1 (ATP binding cassette subfamily C member 1 (ABCC1 blood group))
- ABCB1 (ATP binding cassette subfamily B member 1)
- CYP2C8 (cytochrome P450 family 2 subfamily C member 8)
- SLC22A7 (solute carrier family 22 member 7)
- CYP2C19 (cytochrome P450 family 2 subfamily C member 19)
- CYP4A11 (cytochrome P450 family 4 subfamily A member 11)
- CYP2A6 (cytochrome P450 family 2 subfamily A member 6)
- CYP3A7 (cytochrome P450 family 3 subfamily A member 7)
- CYP2E1 (cytochrome P450 family 2 subfamily E member 1)
- SLCO2B1 (solute carrier organic anion transporter family member 2B1)
- CYP3A5 (cytochrome P450 family 3 subfamily A member 5)
- SLCO1B1 (solute carrier organic anion transporter family member 1B1)
- SLCO1B3 (solute carrier organic anion transporter family member 1B3)
- ABCC5 (ATP binding cassette subfamily C member 5)
- ABCB11 (ATP binding cassette subfamily B member 11)
- ABCC3 (ATP binding cassette subfamily C member 3)
- UGT1A1 (UDP glucuronosyltransferase family 1 member A1)
- CYP3A4 (cytochrome P450 family 3 subfamily A member 4)

Link: http://www.hmdb.ca/metabolites/HMDB15179
